Organism: Homo sapiens
Source: ChEA3 tissue library, innate immunity
Content: genes co-expressed with the factor in samples of this tissue

Co-expressed genes (299):
RP11-872D17.8 LOXHD1 RP11-496H15.2 RPS17 RPS25 MTCO1P28 ALG1L13P AL589743.1 RPL23A RP11-421N8.1 PTX4 SLC35F2 FGFRL1 RPL37A ISL2 CMTM1 CEBPE GREM2 RP11-466H18.1 RPL27A MPZ MPO DUXAP9 RPL37 CTB-63M22.1
WT1 FBXL13 DAZAP1 LRTM2 TRIB1 AL365181.1 PTPN7 PSMB2 MS4A3 TRERF1 CICP16 SLC34A1 SLC27A2 MT-ND1 RPS4XP3 USP14 RPS4XP1 AC021876.4 IL33R RPL28 MCTP2 CKS1BP3 BCL2L12 RP11-317B3.2 OR7E128P
PDP2 SPDYE5 ERCC1 RPS4X NFATC3 FNTAP2 PRAME ATP5MK SPDYE6 ZBTB7A ALOX5AP RP3-393E18.1 FP325331.1 SRP72 QTGAL RP11-560B16.5 KRT80 SEH1L RP11-259G18.2 KCTD13 ARAP3 SNRPD3 UBALD1 AC073135.3 SLC25A39P1
POLR2J3 FCF1P7 MTATP6P1 RP11-166J22.1 HIVEP3 JSRP1 RP3-405J10.2 RP11-59H1.1 RP11-686G8.1 RP11-299H22.3 HOXA1 ERF SPRYD7 NUCB2 RAD23A RPL35A OR7E94P SF3B6 NBEAL1 NDUFB9 UBE2I RPL11 CEP85 KCNV2 ADGB
TRIB3 ARMH1 AC004057.1 KMT2D EIF2S2 IGF2BP1 RP11-96J15.1 CTA-246H3.11 SPDYE16 TRBVB NTRK1 CDK15 DBF4B CKS1BP5 BRD4 PRG2 AC004893.10 STT3A RP11-1259L22.2 RP11-354B3.1 NDUFA12 KCNK5 TXNDC17 TMC8 SAMD10
RASGRF1 SNRPD1 RPL27 RP11-641D5.1 RPS15 RPL18A OGG1 C14orf39 PRSS57 CDH24 DADB-127H9.10 CCDC57 RP11-760D2.9 ATP5PF RP11-486B10.4 ADGRG3 ATXN2L LRP5L ATP5MF TGM5 RP11-1007J8.1 NPBWR2 SETD1A RPL9 DUXAP8
CTSW SLC43A1 RPL36A AREG MT-CO2 MAP2K7 RP11-792A8.1 NBEAP3 PMS2P3 MRPL3 RRN3P2 OLIG2 CDKN2A SYNJ2 FBL RPL23AP50 RP4-706A16.3 GTF2IP12 S1PR3 SRRT ERGIC2 PMS2P10 MIF RTRAF RP11-382A18.3
LAT PTP4A3 EPHB6 NUDT19P4 STAG3L2 HNRNPA1P68 RP11-474G23.1 HMGA1 KMT2B FRY OR2D3 DOT1L RP11-477E3.2 EP400 ACR GP6 CNOT3 RP11-618I10.1 AC097721.1 RPL21P13 MEF2D RPL17 SRCAP KCNJ13 MED12
RP11-169K17.2 NOC2L RP1-180M12.1 TIMP1 CDK8 PPAN-P2RY11 DCAF13P3 NDFIP2 CASS4 RPS4XP20 OR10A2 CFAP58 PDHA1P1 SSBP1 RP11-361A23.3 RP11-274B21.2 AGAP6 IGSF10 BRPF1 EGR1 RP11-616K22.1 RPS20P31 RP11-381E24.1 NEIL3 CBARP
RAB5CP1 RP11-384K6.6 RANBP1 RNF44 GTF3C5 FHL3 EIF3H MBD1 LSM12 GARS1 STAR RSL24D1 RPS4XP21 TTC39C MBD6 RPS12P27 NTSR1 CTB-60B18.23 EEF1B2 YBX1P8 IRGQ ZNF547 CICP26 SAMD4B CTB-31C7.3
PRR12 CTC-471F3.5 FBXL19 FBRSL1 RACK1 AC009065.1 ZNF384 FOSL1P1 AC006116.20 MPV17L FBXO46 TAF10 AC141586.5 ABBA01000934.1 POM121 ABC13-47488600E17.1 FRG2FP TGFB1 EBP KLF3P1 ISCA2P1 TMEM216 RAVER1 TMCO1 HERC2P10
SNRPA BTF3P6 OST4 CCDC88C IPPKP1 GATAD2A TMED10P2 ATXN2 ELANE U2AF2 SNAPC4 FBRS KRR1 RP11-206L10.2 RPL32P3 RP11-1134I14.2 SNRPF PPIP5K1 RPL12 PHF12 RP5-1142J19.2 PAICSP2 DEFA1 PTH2

Transcription factor: GATA2 (GATA binding protein 2)
